Organism: Mus musculus
Source: miEAA, miRTarBase mature

microRNAs (23):
mmu-miR-1198-5p mmu-miR-27a-3p mmu-miR-181a-5p mmu-miR-511-3p mmu-miR-128-3p mmu-miR-466d-5p mmu-miR-126a-5p mmu-miR-9-5p mmu-miR-466a-5p mmu-miR-466i-5p mmu-miR-30c-5p mmu-miR-199a-3p mmu-miR-126a-3p mmu-miR-1187 mmu-miR-450b-5p mmu-miR-466p-5p mmu-miR-466l-5p mmu-miR-27b-3p mmu-miR-181d-5p mmu-miR-466e-5p mmu-miR-466k mmu-miR-18a-5p mmu-miR-452-5p

microRNA set: Runx1
